Gene list: BIOCARTA_CTL_PATHWAY
Species: Mus musculus
Database: MSigDB 2026.2.Mm, BioCarta pathways
Description: CTL mediated immune response against target cells. Cytotoxic T lymphocytes (CTLs), also known as killer T cells, provide a cell-mediated response to specific foreign antigens associated with cells. CTLs only respond to foreign antigen when it is presented bound to the MHC-1 expressed on the surface of all cells. CTLs do not respond to soluble antigen, but induce apoptosis in viral-infected cells and in cancer cells. When the complex of antigen bound to MHC-1 is bound to antigen-specific T cell receptor, the cytotoxic T cell induces apoptosis in the target cell primarily by two pathways, one involving perforin-mediated apoptosis and the other involving Fas/Fas-ligand interaction. When CTLs are activated by recognition of specific antigen on a cell, they release perforin proteins that integrate into the membrane of the target cell and organize to form a membrane pore. This allows the protease granzyme to enter the cell and activate the apoptotic caspase proteolytic cascade , and also allows other molecules to cross the cell membrane and trigger osmotic lysis of the membrane. The interaction of T-cell Fas ligand with the Fas receptor in the target cell can also activate the caspase cascade and other pathways involved in apoptosis. The interaction of a CTL with antigen-MHC I complex activates the CTL to proliferate and amplify the clone of T cells that respond to that antigen, amplifying the immune response against that specific antigen.

Members (14):
B2m, Cd247, Cd3d, Cd3e, Cd3g, Fas, Fasl, Gzmb, H2-K1, H2-K2, Icam1, Itgal, Itgb2, Prf1
